Transcription factor: PCBP2 (poly(rC) binding protein 2)
Species: Homo sapiens
Database: TransmiR v3, ChIP-seq

Level 1: binding at a predicted promoter (12):
- hsa-mir-663a
- hsa-mir-3190
- hsa-mir-3648-1
- hsa-mir-10401
- hsa-mir-6724-1
- hsa-mir-6724-4
- hsa-mir-6724-3
- hsa-mir-10396b
- hsa-mir-3648-2
- hsa-mir-3940
- hsa-mir-10396a
- hsa-mir-6724-2

Level 2: binding at a promoter supported by high-throughput data (2):
hsa-mir-4485, hsa-mir-4461
